microRNA family: miR-146-5p
Species: Mus musculus
Database: TargetScan Mouse
Method: predicted from conserved seed matches in 3' UTRs; 8mer sites are usually the strongest, then 7mer-m8 and 7mer-A1

Predicted targets whose best site is 7mer-1a (52):
Rspo2, Lin28a, 5730455P16Rik, Ptp4a2, Mosmo, Ednrb, Macir, Ripor2, Hnrnpul2, Srr, Taf9b, Zftraf1, Pip5k1b, Btg2, Psen1, Myt1, Prrc1, Tnrc6a, Pik3cb, Arl8a, Sox5, Meis1, Adam15, Tnik, Slitrk3,
Gosr1, Set, Plp1, Pcolce2, Plekhh2, Dlgap2, Qki, Mat2a, Dnajb14, Mybl1, Per1, Cnot6, Gjc1, Hao1, Dgkg, Skap2, Myo5a, Bag1, Thap3, Adamts3, Rims2, Gm5084, Dcp1a, Eif5a2, Zfyve1,
Myo6, Dlst

Predicted targets whose best site is 7mer-m8 (79):
- Jazf1 (JAZF zinc finger 1)
- Klf4 (Kruppel-like transcription factor 4 (gut))
- Ppp2r3a (protein phosphatase 2, regulatory subunit B'', alpha)
- Zfp24 (zinc finger protein 24)
- Dennd4b (DENN domain containing 4B)
- Celf2 (CUGBP, Elav-like family member 2)
- Fhip1b (FHF complex subunit HOOK interacting protein 1B)
- Banf1 (BAF nuclear assembly factor 1)
- Pou3f2 (POU domain, class 3, transcription factor 2)
- Ceacam1 (CEA cell adhesion molecule 1)
- Zfp697 (zinc finger protein 697)
- Mb21d2 (Mab-21 domain containing 2)
- Slamf1 (signaling lymphocytic activation molecule family member 1)
- Smarca5 (SNF2 related chromatin remodeling ATPase 5)
- Kcnd3 (potassium voltage-gated channel, Shal-related family, member 3)
- Prorsd1 (prolyl-tRNA synthetase domain containing 1)
- Nudt17 (nudix hydrolase 17)
- Cblif (cobalamin binding intrinsic factor)
- Maff (Maf bZIP transcription factor F)
- Kmt2d (lysine (K)-specific methyltransferase 2D)
- Aff2 (AF4/FMR2 family, member 2)
- Dcx (doublecortin)
- Tmem33 (transmembrane protein 33)
- Paqr9 (progestin and adipoQ receptor family member IX)
- Atp6ap1 (ATPase, H+ transporting, lysosomal accessory protein 1)
- Nags (N-acetylglutamate synthase)
- Ubxn7 (UBX domain protein 7)
- Znrf3 (zinc and ring finger 3)
- Foxo3 (forkhead box O3)
- Elavl1 (ELAV like RNA binding protein 1)
- Klf7 (Kruppel-like transcription factor 7 (ubiquitous))
- Bivm (basic, immunoglobulin-like variable motif containing)
- Mtres1 (mitochondrial transcription rescue factor 1)
- Mterf2 (mitochondrial transcription termination factor 2)
- Ehf (ets homologous factor)
- Cdon (cell adhesion associated, oncogene regulated)
- Runx1t1 (RUNX1 translocation partner 1)
- Flna (filamin, alpha)
- A130010J15Rik (RIKEN cDNA A130010J15 gene)
- Mideas (mitotic deacetylase associated SANT domain protein)
- Whamm (WAS protein homolog associated with actin, golgi membranes and microtubules)
- Edc3 (enhancer of mRNA decapping 3)
- Kif24 (kinesin family member 24)
- Lrrc15 (leucine rich repeat containing 15)
- Gm16867 (predicted gene, 16867)
- Prx (periaxin)
- Slc39a1 (solute carrier family 39 (zinc transporter), member 1)
- Rfx7 (regulatory factor X, 7)
- Tanc2 (tetratricopeptide repeat, ankyrin repeat and coiled-coil containing 2)
- Gabrb1 (gamma-aminobutyric acid type A receptor subunit beta 1)
- Cask (calcium/calmodulin dependent serine protein kinase)
- Hspa4l (heat shock protein 4 like)
- Grid1 (glutamate receptor, ionotropic, delta 1)
- Itm2b (integral membrane protein 2B)
- Gmpr (guanosine monophosphate reductase)
- Lrrtm2 (leucine rich repeat transmembrane neuronal 2)
- Dnah14 (dynein, axonemal, heavy chain 14)
- Srsf6 (serine and arginine-rich splicing factor 6)
- Mrpl48 (mitochondrial ribosomal protein L48)
- Onecut2 (one cut domain, family member 2)
- Gdnf (glial cell line derived neurotrophic factor)
- Wtap (WT1 associating protein)
- Psmd3 (proteasome (prosome, macropain) 26S subunit, non-ATPase, 3)
- Nrp2 (neuropilin 2)
- Dtl (denticleless E3 ubiquitin protein ligase)
- Strbp (spermatid perinuclear RNA binding protein)
- Ptgfrn (prostaglandin F2 receptor negative regulator)
- Ube2d2a (ubiquitin-conjugating enzyme E2D 2A)
- Sp8 (trans-acting transcription factor 8)
- Dlg1 (discs large MAGUK scaffold protein 1)
- Zfp532 (zinc finger protein 532)
- Cdkn3 (cyclin dependent kinase inhibitor 3)
- Nsd1 (nuclear receptor-binding SET-domain protein 1)
- Lypd1 (Ly6/Plaur domain containing 1)
- Pfn4 (profilin family, member 4)
- Nf2 (neurofibromin 2)
- Prom2 (prominin 2)
- Slc39a5 (solute carrier family 39 (metal ion transporter), member 5)
- Tinag (tubulointerstitial nephritis antigen)

Predicted targets whose best site is 8mer (160):
9930022D16Rik, Abl2, Angptl2, Ank2, Aopep, Appl1, Ar, Arl5b, Armc8, Ascl4, B3gnt5, B430305J03Rik, Baiap2l1, Bcorl1, Bend4, Btla, Cables1, Card10, Cbfa2t2, Cblc, Ccdc117, Cd28, Cdc42bpb, Cdh5, Cdh6,
Celf1, Clcn4, Cln6, Cnot6l, Cracd, Crtc1, Cxxc4, D030056L22Rik, Dcaf12, Dcph1, Dele1, Deptor, Dot1l, Eif3h, Eif4g2, Erbb4, Esyt2, Fbxw2, Fcgr2b, Fgf6, Gabpa, Gimd1, Glra2, Gm10521, Gpatch2l,
Gpbp1, Gpr21, Gria3, Gucy2e, Hipk1, Hipk3, Hnf4a, Hnrnpd, Hormad1, Ier5l, Il18rap, Ing2, Irak1, Irak2, Kctd15, Kdm2b, Kif26b, Klhl42, Lcor, Lin7a, Lipa, Lrrc8b, Lrrk1, Lsm11, Magi2,
Marchf6, Me3, Med1, Mlxip, Mmp16, Mms19, Msh5, mt-Nd6, Nlgn1, Nmd3, Notch1, Nova1, Nrip3, Numb, Otud1, Otud7b, P2ry4, Pak3, Paqr5, Parp1, Pecr, Pgp, Plekhf1, Pold4, Primpol,
Ptpra, Ptrh2, Rarb, Rassf9, Raver2, Rbl1, Rbm33, Rel, Rhot2, Robo1, Rpp25l, Samd12, Sbspon, Scn3b, Sec23ip, Septin6, Sfpq, Sh3gl2, Shc1, Siah2, Slc10a3, Slc22a3, Smad4, Snx22, Sort1,
Spon1, Srp14, Stau2, Stc1, Stx3, Surf2, Susd6, Syn1, Syn3, Syt1, Syt7, Tardbp, Tdrkh, Tef, Tfdp2, Tlcd5, Tmem120b, Tmem150a, Tmem200b, Tmem45a, Tmpo, Tomt, Traf6, Trim45, Ube2g1,
Usp3, Usp47, Vasn, Yipf7, Ywhab, Zdhhc7, Zfp2, Zfp367, Zfp512b, Zscan29
